Organism: Homo sapiens
Source: DrugCentral

Targets (27):
- HTR2C (5-hydroxytryptamine receptor 2C): agonist; pKi 8.7; gpcr
- DRD2 (dopamine receptor D2): pKi 8.845; gpcr
- TBXAS1 (thromboxane A synthase 1): pIC50 5.514; enzyme
- CYP3A4 (cytochrome P450 family 3 subfamily A member 4): pIC50 6; enzyme
- CHRM1 (cholinergic receptor muscarinic 1): pKi 6.064; gpcr
- ADRB2 (adrenoceptor beta 2): pKi 5.722; gpcr
- HTR1E (5-hydroxytryptamine receptor 1E): agonist; pKi 6.3; gpcr
- HTR2B (5-hydroxytryptamine receptor 2B): agonist; pKi 8.9; gpcr
- ADRA2A (adrenoceptor alpha 2A): pKi 9.099; gpcr
- DRD3 (dopamine receptor D3): pKi 8.836; gpcr
- HTR2A (5-hydroxytryptamine receptor 2A): agonist; pKi 9; gpcr
- HTR5A (5-hydroxytryptamine receptor 5A): pKi 7.85; gpcr
- DRD5 (dopamine receptor D5): pKi 6.77; gpcr
- ADRB1 (adrenoceptor beta 1): pKi 5.621; gpcr
- HTR6 (5-hydroxytryptamine receptor 6): agonist; pKi 8.6; gpcr
- CHRM2 (cholinergic receptor muscarinic 2): pKi 6.04; gpcr
- DRD1 (dopamine receptor D1): pKi 6.063; gpcr
- ADRA1A (adrenoceptor alpha 1A): agonist; gpcr
- FYN (FYN proto-oncogene, Src family tyrosine kinase): pIC50 5.5; kinase
- HTR1F (5-hydroxytryptamine receptor 1F): agonist; pKi 6.8; gpcr
- HTR1A (5-hydroxytryptamine receptor 1A): pKi 9.354; gpcr
- ADRA1D (adrenoceptor alpha 1D): pKi 8.487; gpcr
- ADRA2C (adrenoceptor alpha 2C): pKi 8.742; gpcr
- LCK (LCK proto-oncogene, Src family tyrosine kinase): pIC50 5.187; kinase
- HTR1D (5-hydroxytryptamine receptor 1D): agonist; mechanism of action; pKi 9.1; gpcr
- ADRA2B (adrenoceptor alpha 2B): pKi 8.754; gpcr
- HTR1B (5-hydroxytryptamine receptor 1B): pKi 8.68; gpcr

Compound: ergotamine
